# UDP-N-acetylgalactosamine transmembrane transport

Organism: Arabidopsis thaliana
Source: Gene Ontology annotations
Aspect: biological process
Evidence codes: IBA biological aspect of ancestor; IDA direct assay

The directed movement of UDP-N-acetylgalactosamine into, out of or within a cell, or between cells, by means of some agent such as a transporter or pore. UDP-N-acetylgalactosamine is a substance composed of N-acetylgalactosamine, a common structural unit of oligosaccharides, in glycosidic linkage with uridine diphosphate.

Genes annotated directly (1):
- AT5G65000 (Nucleotide-sugar transporter family protein): acts upstream of or within, IDA PMID:25535363 | involved in, IBA

Identifier: GO:0015789
Parent terms: is a pyrimidine nucleotide-sugar transmembrane transport
